Relations of Homo sapiens PRC1 in curated interaction databases, through Pathway Commons (part 1 of 2)

PRC1 interacts with AARS1 (BioGRID) [PMID 31586073]; AATF (BioGRID) [PMID 31586073]; ABCD3 (BioGRID) [PMID 31586073]; ABCF1 (BioGRID) [PMID 31586073]; ACIN1 (BioGRID) [PMID 31586073]; ACSL3 (BioGRID) [PMID 31586073]; ACSM1 (IntAct/BioGRID) [PMID 28514442, 33961781]; ACTC1 (BioGRID) [PMID 31586073]; ACTN1 (BioGRID) [PMID 31586073]; ACTN2 (BioGRID) [PMID 31586073]; ACTN3 (BioGRID) [PMID 31586073]; ACTN4 (BioGRID) [PMID 31586073]; ACTR8 (BioGRID) [PMID 31586073]; ADAR (BioGRID) [PMID 31586073]; ADGRB2 (BioGRID) [PMID 31586073]; AFAP1 (BioGRID) [PMID 31586073]; AHNAK (BioGRID) [PMID 31586073]; AKAP8 (BioGRID) [PMID 31586073]; AKAP9 (BioGRID) [PMID 30217970]; ALOX12B (BioGRID) [PMID 31586073]; ALYREF (BioGRID) [PMID 31586073]; AMPD2 (BioGRID) [PMID 31586073]; ANAPC1 (BioGRID) [PMID 31586073]; ANKRD35 (BioGRID) [PMID 31586073]; ANP32E (BioGRID) [PMID 31586073].
PRC1 interacts with ANXA2 (BioGRID) [PMID 31586073]; AP2A1 (BioGRID) [PMID 31586073]; AP2A2 (BioGRID) [PMID 31586073]; APC (BioGRID) [PMID 26941395]; APOBEC3B (BioGRID) [PMID 31586073]; APOL6 (BioGRID) [PMID 31586073]; AQR (BioGRID) [PMID 31586073]; ARGLU1 (BioGRID) [PMID 31586073]; ARHGAP33 (BioGRID) [PMID 31586073]; ARHGEF17 (IntAct/BioGRID) [PMID 31586073, 32203420]; ARID1A (BioGRID) [PMID 31586073]; ARL1 (BioGRID) [PMID 31586073]; ASGR2 (BioGRID) [PMID 31586073]; ATAD1 (BioGRID) [PMID 31586073]; ATAD3B (BioGRID) [PMID 31586073]; ATAD3C (BioGRID) [PMID 31586073]; ATF1 (BioGRID) [PMID 31586073]; ATG16L1 (BioGRID) [PMID 30196744]; ATIC (BioGRID) [PMID 31586073]; ATP5F1A (BioGRID) [PMID 31586073]; ATP5F1B (BioGRID) [PMID 31586073]; ATP5PB (BioGRID) [PMID 31586073]; ATP5PF (BioGRID) [PMID 31586073]; ATP5PO (BioGRID) [PMID 31586073]; ATP6V0D1 (BioGRID) [PMID 31586073].
PRC1 interacts with ATP8A2 (BioGRID) [PMID 31586073]; ATRX (BioGRID) [PMID 31586073]; ATXN10 (BioGRID) [PMID 31586073]; ATXN2L (BioGRID) [PMID 31586073]; AURKB (BioGRID) [PMID 31586073]; AXIN1 (BioGRID) [PMID 26941395]; B4GALT7 (BioGRID) [PMID 31586073]; BAG2 (BioGRID) [PMID 31586073]; BANF1 (BioGRID) [PMID 31586073]; BASP1 (BioGRID) [PMID 31586073]; BAZ1B (BioGRID) [PMID 31586073]; BAZ2B (BioGRID) [PMID 31586073]; BBS1 (BioGRID) [PMID 31586073]; BCL3 (BioGRID) [PMID 31586073]; BCLAF1 (BioGRID) [PMID 31586073]; BDP1 (BioGRID) [PMID 31586073]; BICD2 (BioGRID) [PMID 34133714]; BIRC3 (BioGRID) [PMID 30948266]; BIRC5 (BioGRID) [PMID 31586073]; BMS1 (BioGRID) [PMID 31586073]; BOP1 (BioGRID) [PMID 31586073]; BRCA1 (IntAct/BioGRID) [PMID 29656893]; BRD2 (BioGRID) [PMID 31586073]; BRD4 (BioGRID) [PMID 32416067]; BRD9 (BioGRID) [PMID 31586073].
PRC1 interacts with BRF1 (BioGRID) [PMID 31586073]; BRIX1 (BioGRID) [PMID 31586073]; BTF3 (BioGRID) [PMID 31586073]; BTK (BioGRID) [PMID 31586073]; BTN1A1 (BioGRID) [PMID 31586073]; BTN2A1 (BioGRID) [PMID 31586073]; C1QBP (BioGRID) [PMID 31586073]; C5orf34 (BioGRID) [PMID 31586073]; CALM1 (BioGRID) [PMID 31586073]; CALM2 (BioGRID) [PMID 31586073]; CALM3 (BioGRID) [PMID 31586073]; CAPRIN1 (BioGRID) [PMID 31586073]; CAPZA2 (BioGRID) [PMID 31586073]; CAPZB (BioGRID) [PMID 31586073]; CASK (BioGRID) [PMID 30217970]; CAVIN1 (BioGRID) [PMID 31586073]; CAVIN3 (BioGRID) [PMID 31586073]; CBX1 (BioGRID) [PMID 31586073]; CBX3 (BioGRID) [PMID 31586073]; CBX5 (BioGRID) [PMID 31586073]; CCDC115 (BioGRID) [PMID 31586073]; CCDC137 (BioGRID) [PMID 31586073]; CCDC150 (BioGRID) [PMID 31586073]; CCDC154 (BioGRID) [PMID 31586073]; CCDC68 (BioGRID) [PMID 31586073].
PRC1 interacts with CCDC85B (IntAct/BioGRID/HPRD) [PMID 16189514]; CCDC93 (BioGRID) [PMID 31586073]; CCNA2 (BioGRID) [PMID 9885575]; CCNB1 (BioGRID) [PMID 9885575]; CCNE1 (BioGRID) [PMID 9885575]; CCT2 (BioGRID) [PMID 31586073]; CCT3 (BioGRID) [PMID 31586073]; CCT5 (BioGRID) [PMID 31586073]; CCT6A (BioGRID) [PMID 31586073]; CCT8 (BioGRID) [PMID 31586073]; CDC14B (BioGRID) [PMID 31586073]; CDC25A (BioGRID) [PMID 31586073]; CDC5L (BioGRID) [PMID 31586073]; CDC7 (BioGRID) [PMID 31586073]; CDCA8 (BioGRID) [PMID 31586073]; CDK1 (BioGRID) [PMID 9885575, 17351640]; CDK2 (BioGRID/HPRD) [PMID 9885575]; CDK5RAP2 (BioGRID) [PMID 31586073]; CDKN2A (BioGRID) [PMID 31586073]; CEBPZ (BioGRID) [PMID 31586073]; CELSR3 (BioGRID) [PMID 31586073]; CENPE (BioGRID) [PMID 15297875, 31586073]; CENPF (BioGRID) [PMID 31586073]; CENPV (BioGRID) [PMID 31586073]; CEP83 (BioGRID) [PMID 31586073].
PRC1 interacts with CFL1 (BioGRID) [PMID 31586073]; CFL2 (BioGRID) [PMID 31586073]; CFTR (IntAct) [PMID 36012204]; CGAS (BioGRID) [PMID 31586073]; CHAF1B (BioGRID) [PMID 31586073]; CHAMP1 (BioGRID) [PMID 31586073]; CHCHD3 (IntAct/BioGRID) [PMID 30021884]; CHCHD6 (BioGRID) [PMID 31586073]; CHD1 (BioGRID) [PMID 31586073]; CHD4 (BioGRID) [PMID 31586073]; CHD5 (BioGRID) [PMID 31586073]; CINP (IntAct/BioGRID) [PMID 32296183]; CIT (BioGRID) [PMID 31586073]; CKAP2 (BioGRID) [PMID 31586073]; CLTC (BioGRID) [PMID 31586073]; CLTCL1 (BioGRID) [PMID 31586073]; CMSS1 (BioGRID) [PMID 31586073]; CNIH4 (BioGRID) [PMID 31586073]; CNOT6L (BioGRID) [PMID 31586073]; CNTNAP4 (BioGRID) [PMID 31586073]; COBL (BioGRID) [PMID 31586073]; COLEC12 (BioGRID) [PMID 31586073]; COMMD4 (BioGRID) [PMID 31586073]; COPB1 (BioGRID) [PMID 31586073]; CORO1C (BioGRID) [PMID 31586073].
PRC1 interacts with COX4I1 (BioGRID) [PMID 31586073]; COX5A (BioGRID) [PMID 31586073]; COX5B (BioGRID) [PMID 31586073]; COX6A1 (BioGRID) [PMID 31586073]; COX6C (BioGRID) [PMID 31586073]; CPS1 (BioGRID) [PMID 31586073]; CRACDL (BioGRID) [PMID 31586073]; CRTAP (BioGRID) [PMID 31586073]; CSNK2A3 (BioGRID) [PMID 31586073]; CTCF (BioGRID) [PMID 31586073]; CTDP1 (BioGRID) [PMID 31586073]; CTDSPL2 (BioGRID) [PMID 31586073]; CTNNB1 (BioGRID) [PMID 26941395]; CTTN (BioGRID) [PMID 35271311]; CUL2 (BioGRID) [PMID 31586073]; CWC22 (BioGRID) [PMID 31586073]; CYC1 (BioGRID) [PMID 31586073]; DBN1 (BioGRID) [PMID 31586073]; DCTN1 (IntAct/BioGRID) [PMID 26638075, 31586073, 34079125]; DDB1 (BioGRID) [PMID 31586073]; DDRGK1 (BioGRID) [PMID 32807901]; DDX1 (BioGRID) [PMID 31586073]; DDX17 (BioGRID) [PMID 31586073]; DDX18 (BioGRID) [PMID 31586073]; DDX21 (BioGRID) [PMID 31586073].
PRC1 interacts with DDX23 (BioGRID) [PMID 31586073]; DDX27 (BioGRID) [PMID 31586073]; DDX46 (BioGRID) [PMID 31586073]; DDX47 (BioGRID) [PMID 31586073]; DDX5 (BioGRID) [PMID 31586073]; DDX50 (BioGRID) [PMID 31586073]; DDX51 (BioGRID) [PMID 31586073]; DDX52 (BioGRID) [PMID 31586073]; DDX54 (BioGRID) [PMID 31586073]; DDX56 (BioGRID) [PMID 31586073]; DEK (BioGRID) [PMID 31586073]; DES (BioGRID) [PMID 31586073]; DHX15 (BioGRID) [PMID 31586073]; DHX29 (BioGRID) [PMID 31586073]; DHX30 (BioGRID) [PMID 31586073]; DHX33 (BioGRID) [PMID 31586073]; DHX8 (BioGRID) [PMID 31586073]; DHX9 (BioGRID) [PMID 31586073]; DISC1 (IntAct) [PMID 31413325]; DKC1 (BioGRID) [PMID 31586073]; DNAAF10 (BioGRID) [PMID 31586073]; DNTTIP2 (BioGRID) [PMID 31586073]; DOCK2 (BioGRID) [PMID 31586073]; DPY30 (BioGRID) [PMID 31586073]; DPYSL5 (BioGRID) [PMID 31586073].
PRC1 interacts with DSG2 (BioGRID) [PMID 31586073]; DSP (BioGRID) [PMID 31586073]; DYNC1H1 (BioGRID) [PMID 31586073]; EBNA1BP2 (BioGRID) [PMID 31586073]; EEF1G (BioGRID) [PMID 31586073]; EEF2 (BioGRID) [PMID 31586073]; EFCAB7 (BioGRID) [PMID 31586073]; EFTUD2 (BioGRID) [PMID 31586073]; EIF3F (BioGRID) [PMID 31586073]; EIF4A1 (BioGRID) [PMID 31586073]; EIF4A2 (BioGRID) [PMID 31586073]; EIF4A3 (BioGRID) [PMID 31586073]; EIF5AL1 (BioGRID) [PMID 31586073]; EIF5B (BioGRID) [PMID 31586073]; EIF6 (BioGRID) [PMID 31586073]; ELAVL1 (BioGRID) [PMID 31586073]; EMG1 (BioGRID) [PMID 31586073, 34133714]; EPB41L2 (IntAct/BioGRID) [PMID 30021884]; EPHA5 (BioGRID) [PMID 31586073]; EPPK1 (BioGRID) [PMID 31586073]; EPS8L2 (BioGRID) [PMID 31586073]; ERH (BioGRID) [PMID 31586073]; ERLIN1 (BioGRID) [PMID 31586073]; ESCO2 (BioGRID) [PMID 31586073]; ESF1 (BioGRID) [PMID 31586073].
PRC1 interacts with ESR2 (BioGRID) [PMID 29509190]; ESRP1 (BioGRID) [PMID 31586073]; EXOSC2 (IntAct/BioGRID) [PMID 26496610, 31586073]; EXOSC7 (BioGRID) [PMID 34133714]; EXOSC8 (BioGRID) [PMID 31586073, 34133714]; FAF2 (BioGRID) [PMID 31586073]; FAM120C (BioGRID) [PMID 31586073]; FAM200A (BioGRID) [PMID 31586073]; FAM83B (BioGRID) [PMID 31586073]; FAM83H (BioGRID) [PMID 31586073]; FASN (BioGRID) [PMID 31586073]; FBL (BioGRID) [PMID 31586073]; FBLL1 (BioGRID) [PMID 31586073]; FBXO21 (BioGRID) [PMID 31586073]; FBXO39 (BioGRID) [PMID 31586073]; FERMT3 (BioGRID) [PMID 31586073]; FIP1L1 (BioGRID) [PMID 31586073]; FLNA (BioGRID) [PMID 31586073]; FLNB (BioGRID) [PMID 31586073]; FLNC (BioGRID) [PMID 31586073]; FLOT1 (BioGRID) [PMID 31586073]; FLOT2 (BioGRID) [PMID 31586073]; FMR1 (BioGRID) [PMID 31586073]; FOXA1 (BioGRID) [PMID 30572598]; FOXM1 (IntAct/BioGRID) [PMID 25609649].
PRC1 interacts with FTSJ3 (BioGRID) [PMID 31586073]; FUS (BioGRID) [PMID 31586073]; FXR1 (BioGRID) [PMID 31586073]; FXR2 (BioGRID) [PMID 30217970, 31586073]; FZR1 (BioGRID) [PMID 33306668]; G3BP1 (BioGRID) [PMID 31586073]; G3BP2 (BioGRID) [PMID 31586073]; GALNTL6 (BioGRID) [PMID 31586073]; GAPDH (BioGRID) [PMID 31586073]; GAPDHS (BioGRID) [PMID 31586073]; GAR1 (BioGRID) [PMID 31586073]; GBF1 (BioGRID) [PMID 31586073]; GCGR (BioGRID) [PMID 31586073]; GCN1 (BioGRID) [PMID 31586073]; GDF11 (BioGRID) [PMID 31586073]; GEMIN4 (BioGRID) [PMID 31586073]; GET3 (BioGRID) [PMID 31586073]; GLB1 (BioGRID) [PMID 31586073]; GLOD4 (BioGRID) [PMID 31586073]; GLYR1 (BioGRID) [PMID 31586073]; GNAI1 (BioGRID) [PMID 31586073]; GNAI2 (BioGRID) [PMID 31586073]; GNAS (BioGRID) [PMID 31586073]; GNB4 (BioGRID) [PMID 31586073]; GNG12 (BioGRID) [PMID 31586073].
PRC1 interacts with GNL2 (BioGRID) [PMID 31586073]; GNL3 (BioGRID) [PMID 31586073]; GOLGB1 (BioGRID) [PMID 31586073]; GP5 (BioGRID) [PMID 31586073]; GRAMD1B (BioGRID) [PMID 31586073]; GRB7 (BioGRID) [PMID 34718347]; GSK3B (BioGRID) [PMID 26941395]; GTPBP1 (BioGRID) [PMID 26344197]; GTPBP4 (BioGRID) [PMID 31586073]; H1-10 (BioGRID) [PMID 31586073]; H1-2 (BioGRID) [PMID 31586073]; H1-3 (BioGRID) [PMID 31586073]; H1-4 (BioGRID) [PMID 31586073]; H1-5 (BioGRID) [PMID 31586073]; H1-6 (BioGRID) [PMID 31586073]; H2AC11 (BioGRID) [PMID 31586073]; H2AC13 (BioGRID) [PMID 31586073]; H2AC15 (BioGRID) [PMID 31586073]; H2AC16 (BioGRID) [PMID 31586073]; H2AC17 (BioGRID) [PMID 31586073]; H2AC20 (BioGRID) [PMID 31586073]; H2AC21 (BioGRID) [PMID 31586073]; H2AC4 (BioGRID) [PMID 31586073]; H2AC8 (BioGRID) [PMID 31586073]; H2AX (BioGRID) [PMID 31586073].
PRC1 interacts with H2AZ1 (BioGRID) [PMID 31586073]; H2BC1 (BioGRID) [PMID 31586073]; H2BC10 (IntAct/BioGRID) [PMID 25281560]; H2BC11 (BioGRID) [PMID 31586073]; H2BC12L (BioGRID) [PMID 31586073]; H2BC13 (BioGRID) [PMID 31586073]; H2BC20P (BioGRID) [PMID 31586073]; H2BC26 (BioGRID) [PMID 31586073]; H2BC4 (IntAct/BioGRID) [PMID 25281560]; H2BC5 (BioGRID) [PMID 31586073]; H2BC6 (IntAct/BioGRID) [PMID 25281560]; H2BC7 (IntAct/BioGRID) [PMID 25281560]; H2BC8 (IntAct/BioGRID) [PMID 25281560]; H3-5 (BioGRID) [PMID 31586073]; H3C1 (IntAct/BioGRID) [PMID 25281560]; H3C10 (IntAct/BioGRID) [PMID 25281560]; H3C11 (IntAct/BioGRID) [PMID 25281560]; H3C12 (IntAct/BioGRID) [PMID 25281560]; H3C13 (BioGRID) [PMID 31586073]; H3C14 (BioGRID) [PMID 31586073]; H3C15 (BioGRID) [PMID 31586073]; H3C2 (IntAct/BioGRID) [PMID 25281560]; H3C3 (IntAct/BioGRID) [PMID 25281560]; H3C4 (IntAct/BioGRID) [PMID 25281560]; H3C6 (IntAct/BioGRID) [PMID 25281560].
PRC1 interacts with H3C7 (IntAct/BioGRID) [PMID 25281560]; H3C8 (IntAct/BioGRID) [PMID 25281560]; H4C1 (BioGRID) [PMID 30804502, 31586073]; H4C11 (BioGRID) [PMID 30804502, 31586073]; H4C12 (BioGRID) [PMID 30804502, 31586073]; H4C13 (BioGRID) [PMID 30804502, 31586073]; H4C14 (BioGRID) [PMID 30804502, 31586073]; H4C15 (BioGRID) [PMID 30804502, 31586073]; H4C16 (BioGRID) [PMID 30804502, 31586073]; H4C2 (BioGRID) [PMID 30804502, 31586073]; H4C3 (BioGRID) [PMID 30804502, 31586073]; H4C4 (BioGRID) [PMID 30804502, 31586073]; H4C5 (BioGRID) [PMID 30804502, 31586073]; H4C6 (BioGRID) [PMID 30804502, 31586073]; H4C7 (BioGRID) [PMID 31586073]; H4C8 (BioGRID) [PMID 30804502, 31586073]; H4C9 (BioGRID) [PMID 30804502, 31586073]; HADHA (BioGRID) [PMID 31586073]; HASPIN (BioGRID) [PMID 31586073]; HAUS6 (BioGRID) [PMID 31586073]; HDAC2 (BioGRID) [PMID 31586073]; HEATR1 (BioGRID) [PMID 31586073]; HERC1 (BioGRID) [PMID 31586073]; HES2 (BioGRID) [PMID 31586073]; HLTF (BioGRID) [PMID 31586073].
PRC1 interacts with HMGA1 (BioGRID) [PMID 31586073]; HMGN1 (BioGRID) [PMID 31586073]; HMGN2 (BioGRID) [PMID 31586073]; HMGN3 (BioGRID) [PMID 31586073]; HMGN4 (BioGRID) [PMID 31586073]; HNRNPA0 (BioGRID) [PMID 31586073]; HNRNPA1 (BioGRID) [PMID 31586073]; HNRNPA1L2 (BioGRID) [PMID 31586073]; HNRNPA2B1 (BioGRID) [PMID 31586073]; HNRNPA3 (BioGRID) [PMID 31586073]; HNRNPAB (BioGRID) [PMID 31586073]; HNRNPC (BioGRID) [PMID 31586073]; HNRNPCL2 (BioGRID) [PMID 31586073]; HNRNPD (BioGRID) [PMID 31586073]; HNRNPDL (BioGRID) [PMID 31586073]; HNRNPF (BioGRID) [PMID 31586073]; HNRNPH2 (BioGRID) [PMID 31586073]; HNRNPH3 (BioGRID) [PMID 31586073]; HNRNPK (BioGRID) [PMID 31586073]; HNRNPL (BioGRID) [PMID 31586073]; HNRNPM (BioGRID) [PMID 31586073]; HNRNPR (BioGRID) [PMID 31586073]; HNRNPU (BioGRID) [PMID 31586073]; HNRNPUL1 (BioGRID) [PMID 31586073]; HNRNPUL2 (BioGRID) [PMID 31586073].
PRC1 interacts with HOXA3 (BioGRID) [PMID 31586073]; HP1BP3 (BioGRID) [PMID 31586073]; HRNR (BioGRID) [PMID 31586073]; HSF2BP (BioGRID) [PMID 33961781]; HSP90AB1 (BioGRID) [PMID 31586073]; HSP90B1 (BioGRID) [PMID 31586073]; HSPA4L (BioGRID) [PMID 31586073]; HSPA7 (BioGRID) [PMID 31586073]; HSPB1 (BioGRID) [PMID 31586073]; HSPD1 (BioGRID) [PMID 31586073]; HSPH1 (BioGRID) [PMID 31586073]; IFI30 (IntAct/BioGRID) [PMID 26186194, 28514442, 33961781]; IGF2BP1 (BioGRID) [PMID 31586073]; IGF2BP2 (BioGRID) [PMID 31586073]; IGF2BP3 (BioGRID) [PMID 31586073]; IK (BioGRID) [PMID 31586073]; ILF2 (BioGRID) [PMID 31586073]; ILF3 (BioGRID) [PMID 31586073]; IMMT (BioGRID) [PMID 31586073]; IMP3 (BioGRID) [PMID 31586073]; INCENP (BioGRID) [PMID 31586073]; INF2 (BioGRID) [PMID 31586073]; IQCA1L (BioGRID) [PMID 31586073]; IQGAP1 (BioGRID) [PMID 31586073]; IQGAP3 (BioGRID) [PMID 31586073].
PRC1 interacts with ITGA10 (BioGRID) [PMID 31586073]; ITIH4 (BioGRID) [PMID 31586073]; ITK (BioGRID) [PMID 31586073]; ITPR2 (BioGRID) [PMID 31586073]; JUP (BioGRID) [PMID 31586073]; KAT7 (BioGRID) [PMID 31586073]; KCNMA1 (BioGRID) [PMID 31586073]; KDM5B (BioGRID) [PMID 31586073]; KHDRBS1 (BioGRID) [PMID 31586073]; KHSRP (BioGRID) [PMID 31586073]; KIAA1671 (BioGRID) [PMID 31586073]; KIF13A (BioGRID) [PMID 31586073]; KIF14 (BioGRID) [PMID 31586073]; KIF20A (BioGRID) [PMID 31586073]; KIF22 (BioGRID) [PMID 31586073]; KIF23 (BioGRID) [PMID 15297875, 31586073]; KIF2A (BioGRID) [PMID 31586073]; KIF3B (BioGRID) [PMID 30217970]; KIF4A (IntAct/BioGRID) [PMID 15297875, 23870126, 31586073]; KIF4B (BioGRID) [PMID 31586073]; KIF6 (BioGRID) [PMID 31586073]; KLC2 (BioGRID) [PMID 30217970]; KLC4 (BioGRID) [PMID 30217970]; KPNA2 (BioGRID) [PMID 31586073]; KPNA4 (BioGRID) [PMID 31586073].
PRC1 interacts with KPNB1 (BioGRID) [PMID 31586073]; KRR1 (BioGRID) [PMID 31586073]; KRT20 (IntAct/BioGRID/HPRD) [PMID 16189514]; KTN1 (BioGRID) [PMID 31586073]; LACTB (BioGRID) [PMID 31586073]; LACTBL1 (BioGRID) [PMID 31586073]; LAMC2 (BioGRID) [PMID 31586073]; LARP1 (BioGRID) [PMID 31586073]; LARP4 (BioGRID) [PMID 34133714]; LDOC1 (IntAct) [PMID 31515488]; LEMD2 (BioGRID) [PMID 31586073]; LGALS1 (BioGRID) [PMID 31586073]; LIG3 (BioGRID) [PMID 31586073]; LIMA1 (BioGRID) [PMID 31586073]; LMNA (BioGRID) [PMID 31586073]; LMNB1 (BioGRID) [PMID 31586073]; LMNB2 (BioGRID) [PMID 31586073]; LMO7 (BioGRID) [PMID 31586073]; LONP1 (BioGRID) [PMID 31586073]; LRPPRC (BioGRID) [PMID 31586073]; LSM7 (BioGRID) [PMID 31586073]; LTBR (IntAct/BioGRID) [PMID 26186194, 28514442, 33961781]; LUC7L3 (BioGRID) [PMID 31586073]; LUZP1 (BioGRID) [PMID 31586073]; LYAR (BioGRID) [PMID 31586073].
PRC1 interacts with MACROH2A1 (BioGRID) [PMID 31586073]; MACROH2A2 (BioGRID) [PMID 31586073]; MAEA (BioGRID) [PMID 31586073]; MAFB (BioGRID) [PMID 31822558]; MAGEA9 (BioGRID) [PMID 33961781]; MAGEA9B (BioGRID) [PMID 33961781]; MAGOHB (BioGRID) [PMID 31586073]; MAP3K4 (BioGRID) [PMID 31586073]; MAP7 (BioGRID) [PMID 31586073]; MARS1 (BioGRID) [PMID 31586073]; MAT2A (IntAct/BioGRID) [PMID 32296183]; MATR3 (BioGRID) [PMID 31586073]; MCM4 (BioGRID) [PMID 31586073]; MCM5 (BioGRID) [PMID 31586073]; MCM6 (BioGRID) [PMID 31586073]; MCM7 (BioGRID) [PMID 31586073]; MDC1 (BioGRID) [PMID 30179224, 31586073]; MECP2 (BioGRID) [PMID 31586073]; MISP (BioGRID) [PMID 31586073]; MKI67 (BioGRID) [PMID 31586073]; MLIP (BioGRID) [PMID 31586073]; MN1 (BioGRID) [PMID 31839203]; MOGS (BioGRID) [PMID 31586073]; MORC4 (BioGRID) [PMID 31586073]; MRE11 (BioGRID) [PMID 31586073].
PRC1 interacts with MRPL12 (BioGRID) [PMID 31586073]; MRPL4 (BioGRID) [PMID 31586073]; MRPL40 (BioGRID) [PMID 31586073]; MRPL45 (BioGRID) [PMID 31586073]; MRPS34 (BioGRID) [PMID 31586073]; MSRB3 (BioGRID) [PMID 31586073]; MT-ATP6 (BioGRID) [PMID 31586073]; MT-CO2 (BioGRID) [PMID 31586073]; MT-CO3 (BioGRID) [PMID 31586073]; MTCH2 (BioGRID) [PMID 31586073]; MTCL1 (BioGRID) [PMID 31586073]; MTCL2 (BioGRID) [PMID 31586073]; MTX2 (BioGRID) [PMID 31586073]; MYBBP1A (BioGRID) [PMID 31586073]; MYBPC1 (BioGRID) [PMID 31586073]; MYC (BIND/BioGRID) [PMID 12808131, 35013218, 36424410]; MYCN (BioGRID) [PMID 35013218]; MYH10 (BioGRID) [PMID 31586073]; MYH9 (BioGRID) [PMID 31586073]; MYL12B (BioGRID) [PMID 31586073]; MYL6 (BioGRID) [PMID 31586073]; MYL6B (BioGRID) [PMID 31586073]; MYL9 (BioGRID) [PMID 31586073]; MYO18A (BioGRID) [PMID 31586073]; MYO1E (BioGRID) [PMID 31586073].